Organism: Danio rerio
Source: Alliance of Genome Resources disease annotations
Evidence codes: IEA electronic annotation

Associated genes (1):
- cyp4f3 (cytochrome P450 family 4 subfamily F member 3): implicated via orthology, IEA based on CYP4F22 (Hsa)

Disease: autosomal recessive congenital ichthyosis 5
An autosomal recessive congenital ichthyosis characterized by fine white or greyish-white scales, hyperkeratosis, moderate acanthosis, and moderate parakeratosis that has material basis in homozygous mutation in the CYP4F22 gene on chromosome 19p13.
Identifier: DOID:0060714
Synonyms: ARCI5; autosomal recessive congenital nonlamellar and nonerythrodermic ichthyosis; CYP4F22-RELATED CONDITION; ichthyosis congenita 3; ichthyosis congenita III; lamellar ichthyosis 3
Parent terms: is a autosomal recessive congenital ichthyosis
